pain agnosia
Mus musculus, Rat Genome Database disease ontology annotations

An agnosia that is a loss of the ability to perceive and process pain.

Identifier: DOID:0060145
Synonyms: analgesia
Parent terms: is a agnosia
Evidence codes: IMP mutant phenotype

Genes annotated directly (1):
- Arrb2 (arrestin, beta 2): IMP PMID:19399231
